Gene list: integrin alphaiib-beta3 complex
Species: Homo sapiens
Database: Harmonizome dataset COMPARTMENTS Text-mining Protein Localization Evidence Scores
Description: An integrin complex that comprises one alphaIIb subunit and one beta3 subunit. (Gene Ontology, GO_0070442)
Set type: cellular component
Association: protein-cellular component associations from automated text-mining of biomedical literature
Measurement: association by text-mining

Genes (61):
ITGA2B, CIB1, ITGB3, CIB3, SEBOX, CIB4, FN1, VWF, SELP, CIB2, F2R, SYK, ADAMTS13, GP6, ICAM4, DAB2, PTBP2, THBS1, CD47, SELPLG, FERMT3, MYOM1, FERMT1, FERMT2, THPO,
PPP3R1, CD40LG, PTGIS, MPI, FBLN2, CD36, INPP5D, FBLN1, TBXAS1, GAS6, CTSG, GPX2, GOLPH3, TLN1, GP9, ITGA2, CBL, ADORA2A, PLCG2, SRC, AXL, PTAFR, KHDRBS1, SCARB2, GYPA,
GRB2, RTN4R, PTK2B, ITGA3, MPL, FCGR2A, ITGAV, STX2, SCARB1, TYRO3, PLEK
